Organism: Rattus norvegicus
Source: miEAA, miRWalk GO mature

microRNAs (13):
- rno-miR-29b-3p
- rno-miR-200c-3p
- rno-miR-134-5p
- rno-miR-376b-5p
- rno-miR-320-3p
- rno-miR-200a-3p
- rno-let-7d-5p
- rno-miR-145-5p
- rno-miR-124-3p
- rno-miR-1-3p
- rno-miR-206-3p
- rno-miR-200b-3p
- rno-miR-429

microRNA set: GO0031667 response to nutrient levels
